CHEMBL:CHEMBL17201
Homo sapiens, Harmonizome dataset DGIdb Drug Targets 2026

Link: https://dgidb.org/results?searchType=drug&searchTerms=CHEMBL:CHEMBL17201
Set type: drug
Association: protein-drug associations by data aggregation and curation
Measurement: association by data aggregation

Genes (7):
- POLH (DNA polymerase eta)
- RECQL (RecQ like helicase)
- ATXN2 (ataxin 2)
- ALDH1A1 (aldehyde dehydrogenase 1 family member A1)
- MAPT (microtubule associated protein tau)
- GMNN (geminin DNA replication inhibitor)
- VDR (vitamin D receptor)
